Organism: Homo sapiens
Source: miEAA, miRTarBase mature

microRNAs (25):
- hsa-miR-5787
- hsa-miR-383-3p
- hsa-miR-873-5p
- hsa-miR-6765-3p
- hsa-miR-6765-5p
- hsa-miR-544b
- hsa-miR-4486
- hsa-miR-6821-5p
- hsa-miR-1268a
- hsa-miR-6847-3p
- hsa-miR-7162-3p
- hsa-miR-6514-3p
- hsa-miR-585-3p
- hsa-miR-3197
- hsa-miR-4505
- hsa-miR-7160-5p
- hsa-miR-24-3p
- hsa-miR-4649-3p
- hsa-miR-3622b-3p
- hsa-miR-1268b
- hsa-miR-4284
- hsa-miR-214-5p
- hsa-miR-7977
- hsa-miR-6811-3p
- hsa-miR-3622a-3p

microRNA set: PDE6B
